Gene list: GOBP_CARDIOLIPIN_ACYL_CHAIN_REMODELING
Species: Mus musculus
Database: MSigDB 2026.2.Mm, GO biological process
Description: cardiolipin acyl-chain remodeling
Exact source: GO:0035965

Members (5):
Hadha, Lclat1, Pla2g6, Spata18, Tafazzin
